Organism: Homo sapiens
Source: Enrichr library GeDiPNet 2023
Set type: genes associated with a disease
Resource: http://gedipnet.bicnirrh.res.in/

Genes (168):
ACTB, ACTG1, ADGRG1, AHI1, AIMP1, AKT3, ARHGAP31, ARL13B, ARL3, ARMC9, ATN1, ATP1A2, ATP6V0A2, ATP6V1A, ATP6V1E1, B3GALNT2, B4GAT1, B9D1, BMPER, BORCS5, C2CD3, CC2D1A, CCDC88A, CCND2, CEP104,
CEP120, CEP41, CLIP1, COL18A1, COL3A1, COL4A1, CPLANE1, CPT2, CRADD, CRBN, CRPPA, CSPP1, DAG1, DCPS, DDX3X, DHCR24, DISC1, DYNC1H1, EDC3, EHMT1, EML1, EOMES, ERCC1, ERMARD, EZR,
FBXO31, FERRY3, FH, FIG4, FKRP, FKTN, FMN2, FRRS1L, GMPPB, GNB1, GPHN, GPSM2, GRIK2, GRIN1, HNMT, HSD17B4, HYLS1, IBA57, INPP5E, KATNB1, KATNIP, KDM5B, KIAA0586, KIF5C, KIFBP,
KLHL15, LAGE3, LAMC3, LARGE1, LINS1, LMAN2L, MAN1B1, MBOAT7, MECP2, MED23, MED25, METTL23, MKS1, MN1, MTOR, NDST1, NPHP1, NSDHL, NSUN2, OCLN, PAX6, PDHA1, PEX1, PEX10, PEX11B,
PEX12, PEX13, PEX14, PEX16, PEX19, PEX2, PEX26, PEX3, PEX5, PEX6, PGAP1, PHGDH, PI4KA, PIBF1, PIGC, PIK3CA, PIK3R2, POLR3A, POMGNT1, POMGNT2, POMK, POMT1, POMT2, PRSS12, PSAT1,
PTEN, RAB18, RAB3GAP2, RAC1, RECQL4, RPGRIP1L, RSRC1, RTTN, RXYLT1, SARS1, SCN1A, SCN1A-AS1, SCN3A, SF3B4, SLC45A1, SNAP29, SON, SRD5A3, ST3GAL3, TBC1D24, TCTN1, TCTN2, TECR, TMEM237, TMEM67,
TMTC3, TNIK, TP53RK, TRAPPC9, TRRAP, TUBA1A, TUBA8, TUBB2B, TUBB3, TUFM, TUSC3, USP18, WARS2, WASHC4, WDR62, WT1, ZC3H14, ZNHIT3

Set: Polymicrogyria
